Disease: myeloid leukemia
Species: Mus musculus
Database: Alliance of Genome Resources disease annotations
Description: A leukemia that is located in myeloid tissue.
Identifier: DOID:8692
Synonyms: Granulocytic Leukemia; granulocytic leukemias; leukaemia myelogenous; Myelocytic Leukemia; Myelocytic Leukemias; Myelogenous Leukemia
Parent terms: is a leukemia
Child terms with annotated genes: juvenile myelomonocytic leukemia (10); atypical chronic myeloid leukemia, BCR-ABL1 negative (1); chronic myelomonocytic leukemia (6); monocytic leukemia (1); chronic myeloid leukemia (73); myeloid sarcoma (3); acute myeloid leukemia (168)
Evidence codes: IEA electronic annotation

Associated genes (28):
- Pramel13 (PRAME like 13): implicated via orthology, IEA based on PRAME (Hsa)
- Mpl (Mpl proto-oncogene, thrombopoietin receptor): marker via orthology, IEA based on MPL (Hsa)
- Meis2 (Meis homeobox 2): implicated via orthology, IEA based on CUP9 (Sce)
- Gata2 (GATA binding protein 2): implicated via orthology, IEA based on GATA2 (Hsa)
- Gstm6 (glutathione S-transferase, mu 6): implicated via orthology, IEA based on GSTM1 (Hsa)
- Snca (synuclein, alpha): marker via orthology, IEA based on SNCA (Hsa)
- Meis1 (Meis homeobox 1): implicated via orthology, IEA based on CUP9 (Sce)
- Gstp3 (glutathione S-transferase pi 3): implicated via orthology, IEA based on GSTP1 (Hsa)
- Meis3 (Meis homeobox 3): implicated via orthology, IEA based on CUP9 (Sce)
- Erg (ETS transcription factor): implicated via orthology, IEA based on ERG (Hsa)
- Gstp2 (glutathione S-transferase, pi 2): implicated via orthology, IEA based on GSTP1 (Hsa)
- Csf3 (colony stimulating factor 3 (granulocyte)): marker via orthology, IEA based on CSF3 (Hsa)
- Pecam1 (platelet/endothelial cell adhesion molecule 1): marker via orthology, IEA based on PECAM1 (Hsa)
- Gstt1 (glutathione S-transferase, theta 1): implicated via orthology, IEA based on GSTT1 (Hsa)
- Srsf1 (serine and arginine-rich splicing factor 1): marker via orthology, IEA based on SRSF1 (Hsa)
- Gstm3 (glutathione S-transferase, mu 3): implicated via orthology, IEA based on GSTM1 (Hsa)
- Caml (calcium modulating ligand): marker via orthology, IEA based on CAMLG (Hsa)
- Nsd3 (nuclear receptor binding SET domain protein 3): implicated via orthology, IEA based on NSD3 (Hsa)
- Igfbp3 (insulin-like growth factor binding protein 3): marker via orthology, IEA based on IGFBP3 (Hsa)
- Gstm2 (glutathione S-transferase, mu 2): implicated via orthology, IEA based on GSTM1 (Hsa)
- Ifng (interferon gamma): implicated via orthology, IEA based on IFNG (Hsa)
- Mn1 (Mn1 proto-oncogene, transcriptional regulator): implicated via orthology, IEA based on MN1 (Hsa)
- Gstp1 (glutathione S-transferase, pi 1): implicated via orthology, IEA based on GSTP1 (Hsa)
- Pdgfra (platelet derived growth factor receptor, alpha polypeptide): implicated via orthology, IEA based on PDGFRA (Hsa)
- Ugt1a1 (UDP glucuronosyltransferase 1 family, polypeptide A1): implicated via orthology, IEA based on UGT1A1 (Hsa)
- Fgfr1 (fibroblast growth factor receptor 1): implicated via orthology, IEA based on FGFR1 (Hsa)
- Cbx7 (chromobox 7): implicated via orthology, IEA based on CBX7 (Hsa)
- Gstm1 (glutathione S-transferase, mu 1): implicated via orthology, IEA based on GSTM1 (Hsa)

Further genes annotated to more specific terms (197):
Abcb1a, Abcb1b, Abcc2, Abcc3, Abcg2, Abcg3, Abl1, Ace, Acsl6, Agt, Akap12, Akt1, Anapc2, Arhgap26, Arid4a, Asxl1, Bcl2, Bcl2l1, Bcl2l10, Bcr, Bmi1, Brd7, Btg1, Calr, Casp6,
Cbfb, Cbl, Ccl12, Ccl2, Ccna1, Ccnd1, Ccr2, Cd36, Cd40, Cd86, Cdh1, Cdkn1b, Cdkn2a, Cdkn2b, Cebpa, Cfhr1, Cflar, Chi3l1, Chic2, Chordc1, Crebbp, Crkl, Csf2, Csf3r, Ctla4,
Cxcr4, Cyp1a1, Cyp2b10, Cyp2b13, Cyp2b19, Cyp2b23, Cyp2b9, Cyp2d10, Cyp2d11, Cyp2d12, Cyp2d22, Cyp2d26, Cyp2d34, Cyp2d40, Cyp2d9, Cyp3a11, Cyp3a13, Cyp3a16, Cyp3a25, Cyp3a41a, Cyp3a41b, Cyp3a44, Cyp3a59, Dlec1, Dnmt1,
Dnmt3a, Dnmt3b, E2f1, Ephx1, Erbb3, Ercc1, Ercc2, Etv6, Ezh2, F3, Fadd, Fanca, Fancc, Fas, Fasl, Fcgr2b, Fcgr3, Fermt2, Fermt3, Fgfr3, Flt3, Gab2, Gata1, Gfi1, Gfi1b,
Gmps, Gpi1, Gpx1, Gsr, H2-Aa, H2-Ab1, Hes1, Hmox1, Hoxa9, Idh1, Idh2, Ier2, Il10, Il1a, Il1b, Il1rn, Il6, Irf8, Itgav, Itgb3, Jak2, Jak3, Kat6a, Kdm6a, Kit,
Klf1, Kmt2a, Kmt2e, Kras, Lpp, Mdm2, Mefv, Mir150, Mir155, Mllt10, Mrtfa, Mthfr, Mtrr, Mybl2, Myc, Nat1, Nat2, Nat3, Ncam1, Ncoa2, Ncstn, Nf1, Nos3, Npm1, Nqo1,
Nras, Nsd1, Nup214, Nup98, Phf6, Picalm, Plat, Plcb1, Pml, Prpf8, Ptpn11, Ptpn6, Rara, Runx1, Sall4, Samhd1, Senp7, Sf3b1, Sh2b3, Sh3gl1, Sipa1, Smad4, Sncb, Socs1, Sod2,
Spi1, Srsf2, Srsf4, Stat5a, Tcn2, Tert, Tet2, Tfpi2, Tfr2, Tgfb1, Tnfsf9, Top2a, Top2b, Trp53, Tyms, Usp15, Vegfa, Xrcc1, Zbtb16, Zfp91, Zrsr2, Zrsr2-ps1
